Organism: Homo sapiens
Source: miEAA, NPInter precursor

microRNAs (1):
- hsa-mir-216b

microRNA set: MRPL34
